Gene set: Heel bone mineral density 3148 raw
Species: Homo sapiens
Database: Enrichr library UK Biobank GWAS v1
Set type: genes mapped to variants associated with a trait
Resource: https://www.ukbiobank.ac.uk/tag/gwas/

Genes (362):
ABR, ACTL7B, ACTRT2, ADAMTS5, ADCY9, AFF1, AHNAK, AKAP11, ANKFN1, APCDD1, AQP1, ARHGAP24, ARHGAP26, ASTN2, ATAD1, ATE1, ATG7, ATP2B1, ATXN7L1, B4GALNT3, BARX1, BAZ1A, BCAS3, BICC1, BLK,
BMP2, BMP4, BMP5, BMPR2, BNC2, BTN3A2, C10orf126, C11orf58, C1D, CACNA1C, CACNA2D2, CADM1, CADPS2, CAMP, CAPZB, CBFA2T2, CBFB, CCDC170, CCDC34, CCDC91, CCND2, CD109, CDK2AP1, CDK6, CENPW,
CEP120, CFAP418, CHCT1, CMIP, COPS3, CORO6, CORT, CREB3L1, CREB5, CRHR1, CRTC3, CSTPP1, CTNNB1, CYP19A1, DAB2, DCAKD, DDHD1, DDX18, DENND2B, DGKZ, DLEU7, DLX5, DNAJC11, DNM3, DNMT3A,
DOCK3, DOCK9, DPP8, DST, DUSP10, E2F1, EBF1, ELMO1, ELMO3, EML6, EMP1, EN1, EPB41L2, EPN3, ERC2, ETS2, EYA1, EYA2, EYA4, FAM110D, FAM133B, FAM3C, FAM9B, FAT3, FBN2,
FERMT1, FGF9, FGFRL1, FIP1L1, FKBP4, FMN2, FMNL2, FOS, FOXD1, FOXK2, FOXL1, FTO, FUBP3, FZD7, GHR, GLI3, GMDS, GNG7, GPC6, GSDMC, GSS, GTPBP1, H4C13, HAO1, HHAT,
HHIP, HLA-A, HLA-G, HMGA2, HNRNPUL1, HOXA13, HOXC9, HOXD11, HOXD12, HRH1, HSPA4, IFI35, IL12RB1, IL17B, INPP5A, INSC, INSIG2, IP6K2, IQCF6, IRS1, IRX5, ISL1, ITCH, ITGA1, ITGB8,
JAG1, JAZF1, KCND2, KCNE2, KCNMA1, KLF8, KLHL31, KREMEN1, L3MBTL3, LARP1, LCORL, LEKR1, LINC01558, LINC01600, LINC02869, LINC02871, LINC02872, LINC02898, LINC02911, LITAF, LPAR3, LPCAT2, LRATD2, LRMDA, LRP4,
LRP5, LRRC1, LRRC37A2, LTBP3, MAGEH1, MARK3, MBL2, MEOX2, MEPE, MFHAS1, MICA, MIMS1, MLPH, MMD, MMP14, MMP2, MPP7, MRPL28, MRPS28, MS4A4E, MSRA, MSRB3, MYH9, NAA38, NBEAL1,
NCAM1, NDP, NFATC1, NFIC, NGEF, NIBAN2, NMT1, NOS1AP, NPVF, NTN1, NUDT3, NUF2, OR14J1, OR5V1, OTUD4, OTUD7B, PAFAH1B1, PAGE3, PBX1, PDE7B, PDE8A, PHF2, PHLDB1, PIEZO1, PKD1,
PKD2L1, PKN2, PLB1, PLCG1, PLEKHM3, PLPP1, PLXDC2, PLXNB2, POLG2, POLR2F, POM121L2, PPP1CB, PPP6R2, PPP6R3, PRKCE, PRRX1, PRSS12, PSME4, PTCH1, PTPRJ, PTPRZ1, QKI, RAB11FIP4, RAB18, RAP1GAP,
RARB, RASGRF2, RBM6, REEP5, RERE, RGCC, RGS9, RHOA, RHPN2, RIPOR2, RNASEH2C, RPS6KA5, RRAGB, RREB1, RSPO3, RTN4, RUNX1, SALL1, SATB2, SBNO2, SCAND3, SDHAF3, SEM1, SEPTIN5, SEPTIN9,
SF3A3, SFRP4, SLC1A3, SLC25A20, SLC30A10, SLC38A2, SLC45A1, SLC4A4, SLC6A4, SLC8A1, SLX4IP, SMAD3, SMAD4, SMAD7, SMARCAD1, SMG6, SMOC1, SNX16, SNX29, SOBP, SORL1, SOST, SOX4, SOX6, SPAG9,
SPEN, SPIN3, SPPL2C, SPTBN1, SSPN, SULF1, SUPT3H, SURF6, SYNE1, TBC1D1, TBX15, TBX4, TCF7L2, TGFBI, TGFBR2, TIAM2, TLE3, TMEM135, TMEM92, TNFRSF11A, TNFRSF11B, TNKS, TPCN2, TRAM1, TRIM27,
TRIM49B, TRIM71, TRMT11, TRNP1, TRPS1, TSPAN12, TSPAN9, TTC32, TULP4, UBE2E3, UBE3D, USP31, USP48, VASN, WIPF3, WLS, WNT1, WNT16, WNT2B, WNT5B, WNT7B, XKR6, XKR9, ZBED5, ZBTB4,
ZBTB40, ZEB2, ZHX3, ZNF141, ZNF169, ZNF322, ZNF438, ZNF469, ZNF484, ZNF789, ZNF800, ZXDB
